Organism: Homo sapiens
Source: ChEA3, Enrichr query co-occurrence library
Content: the 300 genes that most often appear with the factor in gene lists submitted for enrichment analysis

Co-occurring genes (294):
PPDPF NCOA3 H2AX BHLHE40 DDR2 PXDN HSPB1 STMN3 CEBPB LRIG1 LIME1 DNPEP PPP1R14B PDLIM7 ITM2C PKN1 AURKB VEGFB PRXL2A EEF1A2 CDT1 CCDC85B S100A11 POLR1G LMNA
PHGDH GDF15 DDIT4 AGPAT2 PRNP S100A10 CSTB FANCA PLK1 TMEM132A MT2A ZGPAT MRPS12 SOX4 MACROD1 MRPL41 CTSD MXD3 AGRN HELZ2 CRIP2 TK1 GPX4 RMI2 FOS
SMIM29 ZNF512B NUSAP1 DBN1 FADS1 PRKCSH HOOK2 ID3 EPRS1 ATP5F1D ZMIZ1 RPS6KA4 LGALS1 FSCN1 CTDSP2 ZBTB46 ARFRP1 GC FTH1 DDOST RNPEPL1 KIF11 GNB2 GPX1 TSKU
MKNK2 TNFRSF14 BRAT1 DCTPP1 ABCB1 PRR7 ZFP36L1 JUN FOSL2 GPR137 JUNB MDK BCL9L GPSM1 DNMT1 TTYH3 SLC1A5 FURIN H1-10 ERRFI1 SLC44A2 COL18A1 OSER1 NUPR1 TIMP1
LRP3 FEN1 PPP1R15A CDKN1A EGFL7 PLAU SIPA1 TMEM109 MCM6 ID1 TXNIP NOTCH1 RNASEH2A CAVIN1 GRN SDF2L1 PDE4A FASN ACTN1 CNN2 HMGA1 BAD LFNG STIP1 CTDSP1
FAM89B DPP7 REXO2 EGR1 GUK1 VSIG2 CCND1 CIRBP ISG15 GAMT GNPDA1 TPD52L2 PFKL TUBB4B UCKL1 RABAC1 CEBPA IMPDH2 RNASET2 CDC25B BLM IRF1 GRK6 TRAF3 SQSTM1
PPIF MCM7 SERPINH1 SEC14L2 SH3BGRL3 MRPL4 ARPC1B TYMS HES4 DYNC2I2 MYBL2 OIP5 SLC25A10 RPL3 PSMB9 LAMA5 HSPD1 GPC1 MCM5 LAMC1 MRPS7 VCL LY6E CCDC86 NPDC1
SRMS ALDOA WDR18 SLC16A3 TSPO HSPE1 IMPA2 RNASEH1P1 PLEC FOSL1 AURKAIP1 FKBP2 ACAP3 B3GNT2 CCL2 ESRRA ICAM3 BLVRB RRAS NUCB1 RPS6KA2 IER3 SIVA1 SLC75A1 RPL18
CEBPD SMAD3 CDC42EP1 SOCS1 HMGB2 PTTG1 PITX1 CBX7 DONSON CDKN2D CDC25A CENPM ZFP36L2 DNAJC4 ADA PFKFB3 AP2S1 ICAM1 SRCAP TRIB1 GRINA CHTF18 DRAP1 HCFC1R1 ASF1B
METRN SPHK2 EIF4EBP1 HMG20B CKB CDC20 F12 LITAF GINS2 RTEL1 ARHGDIA MYC TUBB2A GADD45B INF2 LRFN4 STAT1 ADRM1 MELTF SOAT2 S100A6 TRIB3 TNC FTL PTP4A3
GLS2 TCEA2 EMP3 RRM2 NFIL3 SLC29A1 FADS2 HDAC7 NUDT22 ENO1 TRIP6 TMEM106C APOBEC3C LTBP2 NOP53 RPS19BP1 LMF2 TCIRG1 AHNAK NT5DC2 MCM4 LGALS3BP NDRG1 TUBA1B PSMB8
SERPINB8 TYK2 NME3 FADS3 NDUFAF3 TLE5 NEURL1 VIM UBE2C SIGIRR HMBS SHISA5 IL6ST SYNGR1 CDCA5 PRDX5 JUND CTSA SSBP4

Transcription factor: SLC2A4RG (SLC2A4 regulator)
